Gene list: POLR2A K562 hg19 (part 1 of 3)
Species: Homo sapiens
Database: Enrichr library ENCODE TF ChIP-seq 2015
Set type: target genes near binding peaks of a transcription factor in ChIP experiments
Resource: http://genome.ucsc.edu/ENCODE/downloads.html

Genes (6918):
MRGBP DYNC1I2 BAG5 VRK2 UBXN7 RAC3 RNF32 MARF1 GTF3A FRA10AC1 RAB2B NUP210 SLU7 MGAT2 ZNF500 CAPN10 WDTC1 SCG5 ALDOA SIDT2 SHPK DCAF13 EEFSEC AIMP2 ZNF551
HAX1 LRRC57 LINC00526 PABIR3 INO80B-WBP1 SAR1B SREK1 TMEM243 EEIG1 SFXN4 MCAT HNRNPU LOC100505624 METAP2 TOR1A NHLRC2 ELOVL1 LMBRD2 MPI HARS1 F2RL3 NBAS HAUS1 SH3BGRL2 NFATC2IP
DNAJC14 SRGN TALDO1 CLCN6 TIMM23 LINC00482 SENP5 GCC2 MTRF1 SSH2 DEPDC7 LOC646862 LOC643406 LIN54 PPTC7 FRAT1 TET1 ACP2 MAP3K8 RBBP9 UBE2C CYB561D2 SLC30A7 LUC7L3 AFMID
UFSP2 GALT GIGYF2 ANKRD12 NEDD8-MDP1 CBY3 SH3BGRL3 NDUFB4 FASTKD4 ENO1-AS1 COX18 LOC100130581 CHAC2 SURF1 SPSB3 TMEM131L LAMP1 CXCL3 CCSAP BABAM1 SGO2 RCBTB1 VPS37A RASL11B ZNF707
SUGT1 TMEM167B DIMT1 THOC2 PCNA-AS1 RTCA ZNF592 RAB1A ZNF71 BRCA2 TPRG1L EPCIP-AS1 TRAIP MAGOH NUP54 VAV1 YPEL2 ISOC2 MRPS27 TPST2 LOC147727 STK38 WDR54 CCDC138 PREB
SLC49A4 MTA2 SPPL2B XTBD1 AQP10 H2BC8 SNX5 RAP2A AFG2B SLC22A4 SCD WHAMMP3 CR1L LIMS1 SMDT1 RBIS SLC2A8 MYL6 HEATR5B FLT3LG NDUFB11 PODXL2 ACSL4 LAMTOR2 ZNF438
HINFP BRWD1 PAM16 EXO1 HMGCL FDFT1 SLC35E1 NOP56 MAU2 SSR3 H2BC14 PTMS TARS2 MYO18B ZKSCAN5 PDIA4 UBAP2L TMED10 SLC25A32 G3BP2 DNM1 CD164L2 ANKRD17 SESN1 H2AZ1
DGAT1 TAF9B ITGB1BP2 TRIM33 TMOD3 CAMK2G SMTN MAD1L1 PRSS16 DCTPP1 RHCE ASB7 H2AC16 CNDP2 DNAJC7 NARF SHKBP1 STK11IP HAUS3 MRPS31 ZYG11B SNRNP40 KIF18B HMGN4 WASF1
PAK1IP1 GUK1 ACBD3 GP1BB POLR1G PALB2 SNRPD2 GABRE DUS4L EIF3E FSIP1 PCLAF AHCYL2 KISS1R TCF3 POU3F2 ARHGAP33 NEIL2 LILRB3 PHF21A SLC25A53 PSMG1 DEFB133 TUBGCP4 P4HTM
ZNF229 CCDC124 MBLAC2 MTHFD2 ANAPC15 DGKA RBM45 TOP3B SAP18 TMEM161B IFT80 PSMA2 PBRM1 PPCDC CRBN WRAP73 DOLPP1 ZNF43 SLC7A6 UBL5 HLX METTL21A UBE2Q2P1 ZNF487 COL18A1
PSMC4 POR ECM1 PLK3 TMEM164 CDC42EP2 NR1H3 MTNAP1 SOD1 NR6A1 CENPV RRP9 ZFP90 PRKAA1 NCKAP1L PELI3 INTS3 CRY1 FCHO2 DHX57 MYC MAP2K7 UGGT1 GPRIN1 C15orf61
CYB5B EIF3J NDUFS3 MIR4453 PIP5KL1 SLC35B3 SELENOK DYNC1LI2 SLK ENSA WDR38 MSANTD4 TRMO NDUFA7 ZNF44 LOC255512 ELOA DEPDC4 PGBD1 VEGFA ECHDC3 GBA2 PDP1 PRKCI NUP153
ZNF837 CDK7 SLC11A2 FAM13B MUL1 WDPCP ASL FNTA AP1B1 ZNF670 MCCC1 METAP1 RSRC1 NKIRAS2 ZSWIM3 CIP2A AP4B1 EIF2AK3 SDHA YIF1A PUS10 CFLAR SPRYD3 MATR3 LOC100271836
LOC728323 DKC1 RNF19A SLC5A3 IP6K1 BABAM2 ZKSCAN8 PLK4 UBA3 RABL2A LTA4H U2AF1L4 MIR4435-1 ZNF525 CD47 BRF2 GDPD5 PPP6C RAB7A DPP8 LOC100507240 LSR CREM DMXL1 TMX2
COX17 MIR3936HG ZBED5 ZNF224 FSBP ISG15 FERMT3 FECH SLC35G1 PPFIA1 RNF44 XYLT2 BAGE2 SYNRG LOC100128788 C2orf42 MIR600 FIP1L1 TMEM94 RRP7BP FAM135A ASB6 RFT1 LOC100507462 UBXN1
CLK2 WDR70 MGC72080 MRPL45 NDUFAF6 EXTL1 TSKU RNF167 ENKD1 RERE COPE ARRDC3 OAZ1 PITPNA IL17RE CIB2 DNAJC3 SACM1L ZNF486 PILRB PPP2CB PLXNA1 DAZAP2 TIMM17B RPS17
TARDBP RPS28 BBIP1 SNF8 INO80D PIP5K1A IAH1 MIR637 CEP19 H2BC4 SLC5A6 DNAJC1 ACER2 CSK TIPARP SMAP2 ARMCX3 WIPF2 ZNF280C E2F7 ZC3H15 CZIB HBA1 TRIM7 CFAP141
KIAA0319L PDCD11 LOC728613 CCDC18 SUGT1P3 TICRR PTEN DDIAS SUMF2 SNORD61 PSMA4 TBC1D5 ASTE1 SPTLC1 R3HCC1 CLYBL RCN2 SFN PTTG1 BBS1 CNOT7 DNTTIP1 CCDC152 ATP9B DCK
DDX12P TAF1D DIAPH1 NOC2L REPIN1 GEMIN2 DLG5 HASPIN HELZ2 ZNF580 RPL22 LOC389458 LOC100130691 SEPTIN7P2 AQP3 NR1D1 ERCC4 ACY1 MTMR12 METTL14 MNAT1 PIGW BCL2L13 TTF1 TPGS2
LGALS3BP KCTD20 WDR33 GTF2F1 MIR4683 ADI1 G6PC3 CYB5R5 TOB2 HEXA CENPP DNAAF9 LOC100128164 SOCS4 UFM1 TOR1AIP2 LOC404266 CLEC16A LOC100129858 RAB40C RPS19BP1 GEN1 METTL2B KASH5 GPD1
MIAT SNORD36C BTD BORCS8-MEF2B MTPN PEPD IDS PDE4A NUDT16L2P NRGN ADCY10 METTL5 PDK1 TUT7 ZBTB39 COPZ1 RBM5 SLC8B1 FHIP1A LCMT2 DMAC2L USP10 LOC728558 LOC100506714 NXT1
AKR7A2 URB1 RBM3 NPM3 ESCO1 ZFAND2B ZNF182 IDH3B NBPF3 PIM2 LOC647979 LOC100131655 NAA60 TCF12 CLBA1 RIN1 MACC1 PWP2 ZNF586 TMT1A HLA-E PI4KA SLC35E2B SCAMP2 CLDN7
TMEM209 TRIM37 ZNF92 KDM1B ATM WARS2 CFAP20 CAP1 C12orf43 LRRC47 BOLA3 HM13 MACROD1 LENG9 UBAC2 RBM26-AS1 CDC5L DPM2 ACOXL MTF1 P2RY11 SMCR8 FANCI CRTC1 ZFYVE1
CUL7 VTRNA1-3 BOP1 SHLD2 LINC02908 LOC644172 SMYD4 CYB561D1 NISCH EDEM2 RIPK2 UBASH3A NCOA3 GEMIN7 FCF1 AQR POU4F1 KIAA1143 PIF1 PSMB2 PLEKHF2 BIVM EDRF1 SGPL1 CUTA
CHCHD3 USP20 GTF2IRD1 ATP13A1 SMU1 LYSET TMEM183BP MAD2L1 CHMP4C SLC35E4 ALG11 TNPO1 ZNF791 LOC100302640 HSPB1 ALKBH4 DNAAF8 CCDC107 LNP1 ARL5B MIR23B ZNF785 HSD17B10 DEK PSMD3
EML4 TRPM4 PPP2R5B MARCHF7 CALM2 C5orf15 RHOH TTC17 ALG3 B3GAT3 ARMCX5-GPRASP2 POLR2F PGD ATG10 PPP6R2 BAGE3 NOP14 METTL16 TBC1D7 NOTCH2NLA KAT7 CENPW GOLIM4 ZMAT2 NAT9
ZNF48 TBC1D22B AKR1E2 HACL1 EFCAB7 MAML2 FBXL5 GADD45G ZBED8 H3P6 MCRS1 LSM11 FOSB MTO1 BTBD3 ERO1B POLR3F PXN GPT LYL1 PTS SRSF1 EPB41L2 TMEM11 CDK19
FGFR1OP2 UFD1 SON PLCG2 SDHAF1 NIPSNAP3B PPOX BAG1 HNRNPR DSCC1 NOM1 NOP9 OCRL SNRPB MIR3138 CDKL5 RARA ZNF121 MRPS16 ME2 IDUA NACC2 CD37 DEXI APOC1
ZNF2 PEX19 UBE2L3 GLYR1 HDAC1 TMEM18 SNORA57 LOC100289211 NSMF GATC EXTL3 SYCP3 ATP6AP1 INTS14 P2RX6 TBXA2R TIMM10 ZNF615 H4C9 NQO1 CHCHD4 EPHB4 MIR3191 MED1 KIF13B
WIPF3 MIR1538 SEC14L1 SCARB1 SNIP1 SEM1 UPF3A SFR1 ZSCAN31 IBA57 MIR181A2HG CCDC8 ZNF876P TMEM70 MBTPS2 UBA6 ANXA2R EXOC3 ATP13A2 DENND10 UTP23 PIGY SIX5 SLC39A6 STK17B
ERP29 C8orf44 NOL11 POLR2J CLASP2 RPL23AP7 ATXN2 TSGA10 EIF3G KLHL11 EIF4A3 SLC25A44 ATR SMG7 MIR648 ICA1L LEMD3 TP53BP1 HSPA8 KIF24 C16orf46 RAB12 GPALPP1 EED PLA2G15
MRPL10 LOC100507299 ART5 CFAP119 PARP16 SNAI3-AS1 GPAT4 PYY ZNF526 NCAPG2 LOC550643 AKAP9 VEGFB HDAC11 INO80B METTL27 IL40 CELSR3 INHA APTX BMS1P4 TIGD7 CTF1 HVCN1 ZNF211
MAPK8IP1 RAD51AP1 MIR4732 DRG1 ROCK1 PHPT1 SCMH1 UBAP1 EIF2A LIN7B AXIN1 METTL1 SPHK1 PCM1 KIFBP ZNF501 LOC100506686 ZNF691 ZNF784 DNAJC17 EFNB1 TVP23C USP25 APPL2 GAS6-DT
SNX3 CCDC127 CDC37 REXO4 RNASEH1 ERI3 TRAF3 IPPK SHPRH OSER1 ZEB1 CEP170B ZNHIT6 YPEL3 ZBTB10 PPP1R8 DNA2 LAP3 HSD17B11 LPCAT4 PRR15L ARID4B LRRC37BP1 SUPT3H ENTREP3
CYB5R1 CD320 DHX34 TMEM41A WDR19 INTS9 NEMP1 THADA YIPF3 GMFB R3HDM4 GNAI3 ZNF281 SMIM8 LIMD1 ARAP3 TREML2 SNORD93 VANGL1 HLA-DRB5 DDX31 TERF2IP ZNF177 LINC00891 RRAS
LUZP1 DLST ZNF816 BAZ2A MPLKIP MED10 COTL1 STARD3 KCNS3 TBC1D20 GTF2H1 RPA1 TLCD3A FEN1 MIR1292 CASP8AP2 TCTN1 DDX19B ARIH1 CIB1 SLC25A17 ANKRD54 NUDCD1 ADIPOR2 NEMF
TBK1 DBT SMIM10 TUT4 AGL MESD COCH UBE3A DNAAF5 TBCCD1 GCC1 ZNF788P MIR3917 PPP3CC TBL2 BTK RDM1 RWDD1 EIF4E2 TRIM13 HSF1 GTPBP3 ASCC2 H2AC7 LOC100506428
POLR2C LCK ZNF398 MUTYH HSBP1 GINS4 MIR570 LOC100134713 INPP5J ZNF513 XRN1 ASCC3 EME2 ZBTB47 MAP1B XRN2 PDPR NOP10 APOBEC3D MIR191 KNL1 SH3GLB2 GAA HAND2 MICOS10
LGALS8-AS1 RHPN1-AS1 ZNF83 FPGT-TNNI3K DOLK TAF1A OSTM1 MRPL34 HDHD2 LOC731275 ZNF428 WDR53 POMP FCHO1 PHIP SLC50A1 LEO1 SEPHS1 CTNNAL1 UBR4 RPL39L MIR153-1 BUD13 HSPA14 HIF1AN
ARL3 OTUD1 FKBP15 ZNF816-ZNF321P PLEKHO1 POLR2D PITPNM1 LOC256880 TRPC1 RPAP2 DDIT4 DDX21 FANCB MLLT11 DNAJC30 CD81 POLR1C POMT1 ALG5 SAT2 LOC400604 LMNA SNAPC1 WDSUB1 CBX3
ERN1 DHODH CHMP3 LHFPL2 PPIL3 MIR4663 LOC100505715 TRIB3 PPIB ESYT1 ZNF274 ZNF223 ABL2 BLCAP LOC389705 LOC100506776 ZNF600 UQCRC1 CTU1 ZNF8 LOC100288123 B9D2 LINC01547 SLC26A1 ARC
INTS11 KCTD21 ARPC5L KCNK1 KLHL18 MIR4651 UBE2D4 TIMM22 COG2 UNC13D ZNF644 STRBP GNAS-AS1 LYAR MIR4435-2 LARS2 PPP1CC CARD9 DCTN5 LOC100507634 EEF1D SLC35F5 NUCLEOLIN TUBA4B STK17A
TRMT5 JAK2 NSMCE3 HEBP2 SNORA31 DCP1A FEM1A YIPF5 NDUFS7 RIPOR1 SDHAF4 AKT1 EXOC3-AS1 TPTE2P3 NBPF1 IMMP2L NOL7 MIR23A PCGF1 BMP1 DAAM1 DDX42 ZNF385A PTPRJ CHCHD7
ROR2 DDX51 LRRC61 TSPYL6 KIF11 HES6 SHARPIN KCNK5 EIF3F MICU1 LOC439949 PAICS MRPL33 PIP4K2C FAM32A KLF2 PCYOX1 IP6K2 DDHD1 NR1H2 ADPGK CCNO FRG1BP TAPBPL EID2B
CTU2 MARK3 ZBTB26 MRPL37 PXK CDC50A SAMM50 DNAL1 ZNF397 CCZ1B TMA16 TWF1 XPR1 RYK MRPL12 ZNF780A RNPC3 KEL ZNF771 POMGNT2 SLC35B2 H4C8 ASNSD1 CRK EXD3
SLC25A36 CLTC NASP ARFIP2 GRK3 LOC100507501 LYSMD1 RNASE1 NENF RPS25 INO80 CD9 RPAP1 GTPBP2 MAGEA12 MRPS7 APLF TIFA ZNF740 MEF2B PCCA SNAP29 NBR1 DYNLT2 NIPAL3
COX11 KRABD4 RAD54B EAF2 STRAP EPHX1 TRAF4 ZNF703 TXNL1 PLPBP UBR7 CCDC137 LOC100506207 ZSCAN32 ABCC10 ZNF808 RING1 BORCS8 FAAP100 MAGEC1 RCHY1 VTI1A ECSIT MAP3K6 ITPK1
VCPIP1 PSPH ACER3 VPS33A ZNF155 MIR3188 NAA80 ZFP36 MRPL22 ARHGEF17 MON2 LOC148709 TRMT2A LINC00520 NOL6 MARS2 CDC73 FYN MSL2 LOC389765 RSAD1 KPNA4 MMAA ITSN2 NUP107
RPL35 ZDHHC18 DNAJC9-AS1 ZNF517 ZFYVE28 IFNGR2 MAN2B1 CXCL1 CASD1 LOC285074 RNF185 LOC606724 USP5 IER3IP1 BET1L EGFL7 SLC12A2-DT DDX55 WDR6 NDUFB2 TFAM COMMD1 CYTH3 CXXC4 KIF20B
RHBDD3 PYGO2 GOLGA5 H3C13 LZIC BAMBI ASAP3 FADS3 RALB VPS37D BRK1 GALNT2 TMEM260 AKIRIN1 TMEM126B RAB35 NEDD8 PURB RUFY2 DFFB RPL36AL LRRC41 SPA17 TMEM143 FAM114A1
STAU1 PDS5A SPG21 CHPT1 GNB2 PCK1 SLC33A2 TMEM63A UBE2Q1 DDX19A MELK SNX6 GTF2H2 HEXIM2 LRWD1 CHRNE RAF1 FBXO30 KCNH5 AKAP1 CDK11B ZC2HC1A RAB11FIP5 LOC100133991 MRPS11
ACAA2 SNORA17B SAMD8 POLR2B NCOA4 AGFG1 ZNF527 ITGA5 MSH6 ZNHIT3 HLTF KCMF1 PDXDC1 CYLD MMS22L SETX SREK1IP1 ZBED11 PIK3C3 PPRC1 EFHD2 MYBL2 CLHC1 NUDT16 ATG16L2
NECAP2 TBC1D12 TBC1D9B CDR2 PSAT1 KCNG1 VAC14 BCRP3 CLCN5 ATP5MC3 PDZD11 UBE2D3 BSN-DT ACVR1 ARL6IP5 ZNF345 IFNAR1 ZNF770 MYD88 CHUK PRKCD GSPT2 SELENON ZNF554 ATAD2B
SNAPC2 GLMN FAAP24 SUOX PELI2 ERICH6 DSCR9 MED30 ZNF175 HEMK2 RNF170 MIR1281 ARMC2 ASNS PACC1 AACS RRP15 MLXIPL ERCC6L2 FSAF1 STT3B CFAP299 KANK3 RPL4 TK1
ZNF875 BAK1 MAPK3 MYEOV LOC100129961 TRPM7 ANKIB1 PIK3R1 USP51 RSL1D1 RALGAPB NEK8 SAMSN1 IKBKG HMGXB4 STXBP3 RBAK-RBAKDN NDUFB10 SCARNA2 ILK LOC100616668 SNX14 TRAPPC12 PLAA SIPA1
DALRD3 LOC646626 PPIG PIK3R4 SRF RBKS TAF3 CREB3 RTL6 ZNF670-ZNF695 CDK5RAP1 ZBTB35 ST7 SYNGR1 LRRC42 CFP LINC00265 CTNNB1 CTSW SPOCD1 AP5Z1 DRAM1 RPS16 PQBP1 RPS7
ATP1B3 SLC66A2 RSU1 VPS4A RNF168 HMGB1 VPS39 CHCHD1 DPF2 ARL6IP1 ZNF433 ZNF208 ZNF665 PSMA6 KCNH2 DKKL1 KDELR3 PIGF RPS13 LSM7 SPATA13 ZDHHC16 TTLL7 PUM1 DTWD2
LRRC59 CENPA RP2 NHLRC3 WDR81 CCL24 PSMD2 ADGRE5 PLK5 PHC1 ANKRD13C-DT TMCO1 CC2D2B MIR199A1 ABI1 KIF1C S100A13 CLIC4 GFI1B ANKFY1 UQCR11 C8orf82 ELP3 VPS37B COQ3
TOMM70 PGBD2 DNAJC27 MFN1 HIBADH QARS SESN2 CCT6A SLC39A9 SGMS1 RRP1B TLCD4-RWDD3 DHRS4 ETF1 TPD52L2 SLC7A5 PPHLN1 POGLUT2 SGSM3 NOP16 UTP25 MAVS SLC25A37 ZNF319 PSMB4
ALDH1B1 TPT1 TIMCC CS GAMT NT5C LOC100506190 TUBE1 LOC100616530 LINC00339 FAF1 CCNG1 ANKS1A PDK3 KIF15 ZNF251 H2BC11 PUF60 NTAQ1 PPIL6 ABCA11P SPRY4 SSB GRWD1 LOC100306951
CXorf38 HMGXB3 ITCH PABPC1L PIBF1 SIAH2 SCAI TCFL5 CTSL AATF TERF2 ARHGAP18 AAAS MDM4 H2AC25 CD2AP BRD8 NAB1 ACADM HNRNPD LOC100289495 NEK4 NCBP1 EDEM3 MRPL39
CCT4 HBP1 KDM5B NUP133 IRF7 BPNT2 TAF12 RBM14-RBM4 ZBTB25 SCRN3 OPA1 TMEM231 EIF4EBP2 DDX54 PCGF5 SNN ZNF660 ZNF622 EBPL IGSF3 SPECC1L WDR13 MTX1 NDUFC2-KCTD14 MIR1306
FAM131A FBXO17 VIM ENDOG DNAJB2 NAA15 SDHAP2 PHTF2 SNORD82 NDRG1 FBXL2 C9orf43 GNL3L TIMM44 LOC729506 PRH1-PRR4 SMIM11 CDK13 ACOX1 IRF1 CKLF-CMTM1 PELI1 METTL18 RNU11 POFUT1
LOC100128292 SDCBP2 MAGEC2 LTAP1 SECISBP2L DICER1-AS1 ZNF563 PEAK3 WASF2 TMEM116 RRM1 JAG1 DYNC2LI1 GPR19 SLC7A6OS GLG1 ATP5MJ DPH5 AFF4 ITPRIPL1 LOC285375 PARPBP ITM2B NOL8 TCEANC2
NDUFAF1 HNRNPA0 PDSS1 CPSF3 C1RL ZNF585A FBXW2 PSMD8 ZNF317 PNO1 SYVN1 LOC100507266 FAT1 TAF1B CDK4 KYAT1 KRIT1 QRSL1 LOC100132077 ZNF564 ARPC4 ANAPC4 CCDC174 REV1 NUP35
ABHD1 ZNF333 UBXN11 TTC32 CAAP1 RGS16 RBM19 CHCHD2 SAP30L-AS1 IL13RA1 TXNRD1 BPGM MCM7 EOGT FIBP EFHC1 PLLP LIMK2 RNMT SEC61A1 IRF2 SFT2D2 RSRC2 PPP4R1L SERGEF
SLC38A10 ZNF671 ETV3 CDC6 ZCCHC8 TRNP1 DCTD ARFGEF2 SHOX2 SLC26A2 UBE2V1 ZNF76 PDCD6IP SPIN3 DHCR24 NMT1 CCDC32 NUDT6 ZNF776 GAK PMPCA DYNC1LI1 IKZF5 TMEM248 JAK1
ATP5MF MIR4746 ATP5PB PPP1R2 MIR103A2 TMCC1 CENPB ZNF341 GDPD2 PACSIN2 ATP5MG SUMO2 SPAG5-AS1 NDUFAF8 ERGIC1 ATF6B CLCN7 SMYD2 RFC3 PMS2P5 MSH2 IKZF2 FOXM1 RAB3D RAD52
LHPP P3H1 PRKAR2B ZNF626 OTX1 SIN3B RAD9B TOB1 CIAO3 PCF11 YTHDC2 LASP1 AGPAT4 GLIPR1L2 RBBP4 RAD51C SELENOT ARL8A ADSL SLC25A30 OR52I1 EIF3K CREB3L2 CASTOR3P RPAP3
CD63 LINC02913 STARD5 UBOX5 MGST2 TMEM150A IGDCC4 ASPH UQCRH ABHD3 ERAP1 REX1BD MTREX ST7-OT4 CDC42 SARS2 C21orf58 PRKX GNPDA2 SUPT5H SEC24A SCAF8 AK1 SRRM1 TIMP1
DNAJC10 LDB1 FBXL9P TMEM51 STK16 FRS3 LOC400657 NPAT RCC1L BIRC2 LRRC14 PFKFB2 KIF14 RSRP1 UBE3D PBX2 DDX52 LYZ PSMC5 ABHD17A B4GALT1 ACOT8 UPF2 LOC650368 IFT52
CSNK1G3 C1orf174 MIR1207 MFSD8 ACOT9 BRAF ULK4 CLDN15 TOR4A EXOSC3 RPP40 GEM FANCE MAP1S GOPC ETS2 UTP20 SMNDC1 SRCAP GTPBP4 FLJ37035 GK5 PRKN ATG14 MIR3667HG
MIR765 PCNX4 DCDC1 TMEM135 CCDC50 ABHD18 SUN1 FAM149B1 RIOK1 GOLGA4 TMEM52 ANAPC16 TMEM14C PA2G4 DVL2 NPDC1 MEIS2 ZNF225 PRPF3 AK7 LIG3 BTRC RNF103 CENPC SCAP
GINS1 NCK2 CRCP PLEKHH2 H2BC7 LMBR1 NPTN BLTP3B DGUOK LOC339874 IGF2BP2 ZFPL1 LOC407835 ZFP91 SULT1A2 IFRD2 JADE3 FARSA SFI1 FHOD1 SNORA72 MED12 TMEM221 POP5 SETD4
NUTM2G RNASEH2B DECR1 JPT2 IRAK4 ZFP14 SLTM DDB1 LRRC8E CYP4V2 LINS1 GARRE1 ARF1 NCSTN TSSK4 RBM48 COMMD4 GCAT METAP1D CCDC88A FASTKD2 LOC648691 SPTLC2 KIDINS220 NFATC3
AHSA1 DCAF16 SH3GLB1 SEC23B PNPT1 DENND4A SDF2 TCEAL9 GPATCH3 SHMT1 CASP6 MIR4658 POLE3 KLHL20 LOC153684 CUX1 CCDC180 YIPF1 CUTC COA6 PARK7 BCS1L LOC284751 MIR1304 POLA2
ANTXR2 IQCB1 TRMT1 CCDC134 HDAC6 CDKN3 H2AC1 IL11RA SIRAL1 WDR89 AKIRIN2 DLG1 KBTBD7 ARMCX6 ZFYVE27 PHF14 UNC79 PRDM9 MPST PRPF31 AP3S1 SCO1 PGM2 DDX53 NDUFB1
IFITM1 SNORD87 ZNF358 SERINC5 TMEM9 QTRT1 SYS1-DBNDD2 ZNF638 BTG2 PIGG AFAP1-AS1 TOB2P1 ELMOD2 MBNL1-AS1 YEATS2 LOC339166 STEAP3 ZNF184 TP53 LOC100129387 HIP1R CCDC6 UXS1 AP5S1 IPO7
NSFL1C NDUFV1 ACAT1 MRPS6 FZD9 USP35 MXD3 PHF20 XRRA1 TUBB2A DLEU2L CYP2U1 IK COQ4 TBC1D14 GLCE SLC18B1 HCFC2 H2BC10 RANBP10 BBX CWC22 MIR1234 RNU12 POLR3B
TRIM45 TNFRSF21 STOML1 OLA1 EXOC4 ST6GALNAC4 BAZ1B GUSBP1 PLGRKT RTEL1-TNFRSF6B SS18L2 CREB3L1 ALG10B RAB8A UNC13B RAD51 PPP2CA MAGED1 AGPAT1 NELFCD RFPL4B PGS1 XIST SLC25A46 AMDHD2
LOC100506844 SPIN4 UBC FANCD2 PRDX4 MBTPS1 LOC344967 TLE2 PDP2 LOC100132356 ARF3 ISYNA1 MLH1 USP2 POP7 TRIM23 RAVER1 ATRX KREMEN1 PPAT TEKT4P2 SDHB LOC100506779 ZFYVE19 REDIC1
USP38 RPIA INTS12 CRLS1 FAM185A TRIM47 GSTT1 RAB24 EXOC7 AOC2 MIR4727 ZNF101 PIK3CD PDE1B SEPSECS SNORD58C SLC35A3 ZRANB2-AS1 NTHL1 TCHP ERLIN2 PGAP3 ZNF639 TSR3 GBE1
LOC644656 AP3B1 UNC50 NOMO1 LCLAT1 URGCP KAT8 LOC400643 FBXL6 ZFAT SLIRP B3GALNT2 SNORD57 MAN2A2 AEN CPSF2 COQ2 NBPF11 BEND6 SNORA20 ALDH4A1 FXR1 THAP5 SPIDR POLR3GL
NUMB BAGE4 ZNF512 ACLY SF3A3 FCHSD1 CCT8 PRR16 IFT56 CARD11 SNORD18B GON4L DNAJB3P PEX6 ERCC3 SLC60A2 MRPL58 MIR4767 ARL4A ELMOD3 ZNF823 POLR3G GAPDH SMCHD1 RNF41
MIR3939 PMEL IMPACT RNF19B GLI4 SEMA6C EXOSC7 FOXK1 LOC100507589 CFAP20DC SKP1 IRF3 CD99P1 UGP2 LOC100499227 RASSF5 CCT7 TICAM1 ZNF627 OSGIN1 ARHGAP11A COMMD3 RAB2A THOC1 BEX4
ORC1 MIR3918 IL9R FADD FLJ30679 HOMER3 CNPPD1 POLR2M CNPY2 TMX2-CTNND1 TMEM41B PTPN12 ING1 SNW1 PNN ARMC1 TMEM134 TRIM11 AMACR IFT122 KANK2 TWNK APPL1 ETHE1 LRRFIP2
TPX2 LMNB2 EIF6 C1QBP ZNF292 ZNF783 CMC1 TBL1X MUS81 C1orf216 APC SEPHS2 INPP5A PCBD2 ALKBH6 RPUSD3 ACTR3 TENT5C TYW5 CARINH TXNDC9 APBA3 METTL26 SLC30A6 TRMT1L
RNF115 TRIP4 ATP11B LOC144486 GPD1L RPN1 LINC00052 MIR4690 ITPR1 TMEM268 FBXW5 PHF2P1 ZNF766 ZCCHC7 ORC4 SPINT1 BLOC1S5-TXNDC5 ADAMTS3 ZCCHC10 MRPL35 GPR20 PABPC1 SNORD38B LOC100505549 ATG16L1
NACA RPP38-DT ZNF747 PROSER2 NDUFA1 EIF2B4 MYLK-AS1 CHFR USP6NL ACADS DHX9 PRSS57 BBS4 PTDSS2 CFAP36 E2F5 SPMIP8 NDUFB8 SNX13 TRAPPC5 KLHL36 AQP11 SLC25A40 EIF2AK1 C12orf60
ZNF579 LOC441242 RNF113A ELL3 COPS9 AMPD2 COPB1 GALNT12 MEIOB CCDC66 RNF126 TMF1 ZNF862 CHD1L CHPF2 FARSB ABTB2 RAB9A FBXO8 NEFH TSPOAP1 APMAP BNIPL EIF1B C5orf34
KYAT3 RAD9A ACHE SCG3 ATP5PO ST7L FAM219A OPHN1 TSEN54 BLTP2 CYSTM1 RALA VPS13A NCKIPSD SMUG1 MTHFSD ARHGAP17 LOC219731 ICE2 RAD23A CETN2 PPP2R5A ZC3HC1 ZNF300P1 EFCAB12
STX18 PLEKHA2 DYNC2I2 NUDCD3 TENT5A JMJD7-PLA2G4B MYADM SCYL3 TRIM4 SOCS5 IFT88 FIS1 B4GALT7 UTP11 PROCA1 GABPB1-IT1 LSM14A SEC22C PMS2P4 THAP1 ZKSCAN4 SERPINE1 ZNF275 DNAJC24 USF3
